# HCC1171

Organism: Homo sapiens
Source: Harmonizome dataset CCLE Cell Line Gene CNV Profiles
Set type: cell line
Association: gene-cell line associations by copy number variation of gene across cell lines
Measurement: copy number variation by microarray

High copy number (1269):
SYAP1, SCML1, MIR548AX, NHS, CTPS2, REPS2, RAI2, MIR4768, TXLNG, RBBP7, S100G, OR10K2, OR10T2, OR10R2, OR10K1, CD1B, CD1E, ETV3, CYCSP52, ETV3L, FCRL1, CD5L, FCRL2, FCRL3, CD1C,
INSRR, SH2D2A, CD1A, MIR765, LRRC71, LOC646268, FCRL4, FCRL5, ARHGEF11, MRPL24, METTL25B, ISG20L2, HDGF, NTRK1, PRCC, PEAR1, CD1D, KIRREL1, MIR3156-3, OR6K6, OR6N2, OR6N1, OR6K2, MNDA, OR6K3,
OR6Y1, OR10Z1, OR10X1, OR6P1, SPTA1, SCML2, RS1, CDKL5, BEND2, LINC01133, OR10J3, TAGLN2, KCNJ10, PIGM, FCRL6, DUSP23, CFAP45, IGSF9, PEX19, OR10J1, IGSF8, ATP1A2, KCNJ9, AIM2, DCAF8,
PEA15, CRP, VSIG8, FCER1A, OR10J5, APCS, NHLH1, SNHG28, SLAMF8, CADM3-AS1, PYHIN1, IFI16, ACKR1, CADM3, CASQ1, SLAMF9, IRF2BP1, MYPOP, HSD17B7, CCDC190, DDR2, NBPF15, TTC24, NAXE, GPATCH4,
HAPLN2, POU5F1P4, IQGAP3, CRABP2, SCARNA4, TSACC, PMF1, BGLAP, PMF1-BGLAP, PAQR6, CCT3, VHLL, SMG5, GLMP, TMEM79, SNORA80E, RIT1, SYT11, RXFP4, SLC25A44, SEMA4A, KHDC4, RAB25, LAMTOR2, MEX3A,
GON4L, SLAMF6, PPEF1, PHKA2-AS1, PHKA2, ADGRG2, SUMO1P3, VANGL2, NCSTN, COPA, LOC440700, MGST3, TMCO1, ALDH9A1, LMX1A, LRRC52, RXRG, MSTO1, NUF2, RGS4, NES, BCAN, SEC22B, NBPF14, MIR556,
SPATA46, MIR4654, DUSP12, CFAP126, MPZ, SDHC, NOS1AP, ARHGEF2, SSR2, UBQLN4, FCRLA, FCRLB, OLFML2B, LOC100505795, FAM78B, MIR921, MIR3658, SLAMF1, CD84, SLAMF7, FCER1G, LY9, ITLN2, TOMM40L, MIR5187,
APOA2, ADAMTS4, NDUFS2, NR1I3, F11R, NIT1, KLHDC9, B4GALT3, PFDN2, UFC1, ARHGAP30, USF1, NECTIN4, DEDD, USP21, PPOX, TSTD1, ITLN1, POGK, TADA1, FMO9P, MIR555, MIR5087, MEF2D, MIR9-1HG,
MIR9-1, RHBG, LMNA, CD48, LOC400794, CD28, CTLA4, ABI2, RAPH1, POU3F2, FBXL4, NBPF10, ASH1L-AS1, UAP1, UHMK1, NUDT4, C1orf226, SH2D1B, HSPA6, FCGR3A, PCP4L1, GJA5, GJA8, CD244, PBX1,
ADAM15, DCST1, EFNA4, EFNA3, LOC100505666, RUSC1-AS1, RUSC1, PKLR, FDPS, HCN3, LCE4A, KPLCE, LCE2A, GPHRB, LCE2D, LCE3A, LCE2B, LCE2C, LCE1F, KPRP, GPR32, SNORD88C, TMEM277P, SNORD88A, SNORD88B,
KLK1, ACP4, C19orf48P, PDIA3P1, CHD1L, HJV, PDHA1, CHRNB2, ADAR, SHE, VCX, UBE2Q1, LTAP1, HAX1, AQP10, ATP8B2, CFAP141, UBAP2L, TPM3, MIR190B, FCGR2A, IL6R, ASH1L, PDZK1, CD160,
GPHRA, PRKAB2, HOPX, ATP1A4, ACP6, BCL9, LINC00624, SPRR2G, SPRR2C, LORICRIN, LELP1, PRR9, SPRR4, SPRR1A, CLK2, ENTREP3, SCAMP3, PMVK, CKS1B, LENEP, MIR4258, PYGO2, PBXIP1, SHC1, FLAD1,
ZBTB7B, DCST2, CLEC11A, SHANK1, PEX11B, RBM8A, NUDT17, GNRHR2, PIAS3, POLR3C, ANKRD35, RPL31P11, ANKRD30BL, MIR663B, UCK2, TXNIP, ITGA10, FMO5, MAP3K15, KCNN3, PNPLA4, TDRD10, POLR3GL, ANKRD34A, LIX1L,
SPRR3, SPRR1B, S100A7P3, S100A7A, S100A7, S100A6, HSPA7, FCGR2C, RPS27, DENND4B, SLC39A1, RAB13, JTB, CRTC2, CREB3L4, SLC27A3, GATAD2B, ILF2, NPR1, SNAPIN, CHTOP, S100A13, S100A14, S100A16, S100A1,
S100A5, LCE6A, SMCP, IVL, LCE1B, LCE1A, LCE1C, LCE5A, CRCT1, CRNN, SPRR2F, LCE3E, PGLYRP3, PGLYRP4, LCE3D, FCGR3B, SPRR2D, SPRR2A, NUP210L, INTS3, S100A4, S100A3, S100A2, LOC728989, EFNA1,
DPM3, SLC50A1, FLG, FLG2, SPRR2B, SPRR2E, MIR92B, MUC1, THBS3, MTX1, RNF115, STS, S100A8, DDAH1, RGS5, S100A9, KRTCAP2, TRIM46, RPTN, TCHHL1, S100A11, TCHH, HRNR, S100A12, HYDIN2,
KLK15, YIPF5, PCDHB3, PCDHB2, PCDHB1, GALM, SRSF7, MIER3, SETD9, H3C13, H2BC20P, FCGR1A, MTMR11, SF3B4, PCDHB13, PCDHB12, PCDHB11, PCDHB18P, PCDHB19P, PCDHB14, PCDHB15, ATF6, PCDHB7, PCDHB4, PCDHB5,
PCDHB16, PCDHB8, S100A10, C2CD4D, THEM5, THEM4, LOC100132111, LINGO4, RORC, TDRKH, RIIAD1, OAZ3, MRPL9, MIR554, CGN, TUFT1, LOC220729, HMHB1, PCDHAC1, PCDHA12, PCDHA13, PCDHAC2, SPINK1, SPINK9, AA06,
STH, OTUD7B, CCL2, CCL7, CCL11, SLC35G3, LOC653513, PFN1P2, NLE1, RAD51D, FNDC8, TAF7, SLC25A2, PCDHGB8P, PCDHGC3, PCDHGC4, PCDHGC5, PCDHGA8, PCDHGA2, PCDHGA3, PCDHGA1, PCDHGA6, PCDHGA7, PCDHGA4, PCDHGA5,
PCDHGB2, PCDHGB1, PCDHGB7, PCDHGB6, PCDHGB5, PCDHGB4, PCDHGA11, PCDHGA12, PCDHGB3, PCDHGA10, PCDHGA9, RBM22, SYNPO, DCTN4, ARHGAP26-AS1, NDST1, CD74, PCDHB17P, PCDHB6, PCDHB9, PCDHB10, LOC729080, PCDH12, GNPDA1, RNF14,
CELF3, SNX27, CDC42SE1, C1orf56, MLLT11, TIPE2, SEMA6C, LYSMD1, GABPB2, C5orf46, SCGB3A2, SPINK14, SPINK7, SPINK6, SELENBP1, ARHGAP26, RFFL, RAD51L3-RFFL, MIR5197, SPINK13, NR3C1, DELE1, SETDB1, CCL8, MAP3K1,
CCL13, ACTBL2, H2BC21, H2AC21, H2AC20, TCOF1, PLEKHO1, SLFN5, LOC100505658, SLFN12, UNC45B, SLFN13, PSMB4, FCHSD1, HDAC3, RELL2, ARAP3, DIAPH1, TNFAIP8L2-SCNM1, SCNM1, TMEM132E, SPRY4, ZNF830, CCT6B, GPBP1,
RPS14, TEFM, FBXO38, NDFIP1, PCDH1, STK32A, CERS2, ANXA9, BNIPL, MINDY1, PRUNE1, PRPF3, CIART, C1orf54, ANP32E, CA14, APH1A, JAKMIP2, HYDIN, DPYSL3, CCL1, LIG3, JAKMIP2-AS1, GAPT, TMEM132E-DT,
SV2A, BOLA1, SLFN11, KIF4B, CDX1, SLC6A7, ARSI, CAMK2A, POGZ, ALK, SLFN12L, SLFN14, PEX12, SNORD7, VPS72, TMOD4, IL17B, DPRXP4, ADAP2, MYOZ3, SLC36A1, SLC36A2, PSMD4, RFX5, ZNF687,
PI4KB, PIP5K1A, MIR4733, RNF135, FAT2, VPS45, ZNF300, GBA1, SLC36A3, HAND1, SAP30L, MRPS21, MIR3141, HTR4, GRPEL2, PCYOX1L, SPINK5, PPP2R2B-IT1, ECM1, FALEC, MRPL22, PDGFRB, CSF1R, HMGXB3, TIGD6,
SLC26A2, ADRB2, KCTD16, MIR193A, MIR4725, MIR365B, SUZ12, LARP1, CTSK, CNOT8, GPX3, ZNF300P1, CCDC69, GM2A, GBA1LP, GEMIN5, FAM114A2, MFAP3, PLK2, ANXA6, SAP30L-AS1, ARHGEF37, LCE1D, AFAP1L1, PPARGC1B,
SMIM3, UTP6, SPARC, NMUR2, SH3TC2, CTSS, HORMAD1, MCL1, ENSA, ADAMTSL4, MIR4257, GOLPH3L, PCDHA11, ABLIM3, TARS2, RPRD2, CARMN, MIR143, MIR145, CSNK1A1, ARGFXP2, MIR548F3, MIR4724, SH3GL1P1, ATAD5,
POU4F3, MAPT, G3BP1, FCGR2B, GPR151, NDUFS4, TBC1D3H, RHOT1, FAXDC2, GLRA1, TNIP1, SUZ12P1, GRXCR2, FST, MOCS2, LOC257396, COPRS, PSMD11, RAB11FIP4, ATOX1, OMG, EVI2B, SLC35F2, PRELID2, CRLF3,
MMP28, PGBDF, GAS2L2, RASL10B, AP2B1, CCL23, TCERG1, PLAC8L1, TMEM98, MIR632, ZNF207, PPP1R2B, GALNT10, SH3RF2, GRIA1, PPP2R2B, SGCD, PDE6A, LCE1E, CDK5R1, SH3GL1P2, EVI2A, LYZL6, RDM1, CCL5,
TAF15, LRRC37B, CCL16, CCL14, CCL15, HCRT, GHDC, KCNH4, CCL15-CCL14, CCL18, DHRS11, MRM1, TIMD4, PIGW, REST, LARS1, RBM27, C17orf75, MIR3912, HAVCR1, HAVCR2, LINC01366, MIR378E, C5orf58, MIR585,
FOXI1, RHBDL3, NPM1, GABRP, SPACA3, LCP2, CCL3, LSM11, THG1L, SOX30, NIPAL4, TBC1D29P, KRTAP10-3, KRTAP10-2, KRTAP10-1, TSPEAR-AS2, KRTAP10-5, KRTAP10-4, LRRC37BP1, KRTAP10-7, PELO, NOTCH2NLA, PLEKHH3, CCR10, TUBG2,
ZNHIT3, TUBG1, MYO19, HSPB9, KAT2A, RAB5C, DHX58, NKIRAS2, HEATR9, IRGM, CCL4, EFCAB9, SPINK2, UBTD2, SH3PXD2B, CORO6, IGFBP7, NOA1, POLR2B, RAMP2-AS1, RAMP2, CNTD1, VPS25, WNK4, COA3,
KCNMB1, SPDL1, TLX3, GARIN3, MED7, ITK, CYFIP2, FNDC9, MIR5010, FGF18, HSD17B1, SDHAP1, SSR4P1, C5orf52, TRPM2, CLINT1, LRRC3, LRRC3-DT, PICSAR, LINC00163, UBE2G2, SUMO3, PTTG1IP, KRTAP10-8, KRTAP12-1,
KRTAP12-2, KRTAP12-3, KRTAP12-4, KRTAP10-9, KRTAP10-11, KRTAP10-12, ADAM19, NAGLU, DIP2A-IT1, KRTAP10-6, DNAJC7, CNP, ITGA1, ITGA2, PSMC3IP, COASY, MLX, CNTNAP1, IGFBP7-AS1, NBR2, ZNF385C, MIR218-2, RPL26L1, LOC100268168, ERGIC1,
SNORA74B, TP53I13, GIT1, ABHD15, ATP6V0E1, CREBRF, BNIP1, ANKRD13B, NKX2-5, STC2, ATP6V0A1, KRT20, LOC285593, GABRA6, GABRB2, LHX1, STAT5B, GOSR1, RANBP17, LINC01547, SLX9, ITGB2, ITGB2-AS1, RETREG3, ADRA1B,
CCNJL, KRTAP4-1, KRTAP4-3, KRTAP4-2, KRTAP4-5, KRTAP4-4, KRTAP4-6, KRTAP9-1, FABP6, KRTAP4-12, TTC1, STAT5A, ADARB1, RND2, VAT1, PTGES3L, PWWP2A, RUNDC1, RPL27, IFI35, LOC285629, KRT14, KRT9, C21orf58, PCNT,
RARS1, FBLL1, MIR103A1, MIR103B1, PANK3, NUDCD2, CCNG1, YBEY, WWC1, KRT13, LINC00974, DUSP1, BECN1, NEURL1B, KRTAP4-11, KRTAP17-1, KRTAP16-1, CAVIN1, KRT12, LINC00671, AARSD1, PTGES3L-AARSD1, AOC2, AOC3, AOC4P,
G6PC1, PSME3, C1QTNF2, MIR423, MIR3184, BOD1, NF1, STAT3, CPD, EZH1, LOC285627, IL12B, UBLCP1, STAM, KRTAP10-10, GGNBP2, NSRP1, ZBED8, SLU7, MIR3142, PTTG1, MIR146A, ODAD4, UBTF, KRT23,
KLHL11, KRTAP2-3, GABRG2, KLHL10, KRT19, KRT15, KRTAP4-9, LOC100129027, KRT39, KRTAP3-1, POFUT2, LOC642852, KRTAP3-2, KRTAP3-3, KRT40, KRTAP1-3, KRTAP1-5, KRTAP1-1, KRTAP2-2, KRTAP2-1, COL18A1-AS2, COL18A1-AS1, KCNIP1, HMMR, MCM3AP-AS1,
LSS, MCM3AP, MAT2B, KRT38, LOC100505782, KRT36, KRT31, KRT37, KRT32, KRT35, KRTAP9-9, SLC4A1, KRT33A, KRT10-AS1, KRT10, KRT28, EFCAB5, RNF145, KRTAP9-4, TMIGD1, LOC285626, SPATC1L, FTCD, TMUB2, ATXN7L3,
HROB, ASB16-AS1, ASB16, EIF1, FLJ16171, ATP10B, FBXW11, ACLY, SLC25A39, KRTAP2-4, NT5C3B, C17orf78, COL6A1, PRMT2, GABRA1, NSG2, C5orf47, CPEB4, SSH2, KRT26, KRT25, KRT27, DUSP14, ITGA2B, GRN,
FAM171A2, KRT17, KRT42P, HRH2, KRT16, NBPF11, GAST, GPATCH8, TENM2, DRD1, SFXN1, MIR2909, AATF, RUNDC3A, MIR4634, SLC6A4, MSX2, BLMH, PCBP3, FKBP10, P3H4, HAP1, G6PC3, TMEM101, NAGS,
LSM12, MIR4523, CRYBA1, S100B, TADA2A, EBF1, ACACA, CPLX2, JUP, HDAC5, ASIC2, CD300LG, FAM215A, COL6A2, PPY, KRT33B, PYY, INSYN2B, ZNF221, MIR2117, NUFIP2, CCDC200, TMEM106A, MIR548D2, MIR548AA2,
KRT24, SYNRG, ZNF226, ARNT, PPY2P, ZNF233, GJD3, KSR1, FZD2, TAOK1, GJC1, HIGD1B, DBF4B, CXCL17, CNFN, LIPE, CIC, PAFAH1B3, MEGF8, TMEM145, PRR19, LGALS9, ZNF284, ZNF222, ZNF223,
ZNF234, ANXA10, ARL10, KIAA1191, CLTB, HIGD2A, NOP16, ZNF155, NBR1, FAT1, ZNF45, LOC100505715, ZNF404, DDX52, RPRML, MIR5089, WNT9B, GOSR2, WNT3, ZNF227, KRT222, LYRM9, NOS2, ZNF112, ZNF235,
KRT18P55, ZNF749, ZNF17, VN1R1, ZNF667-AS1, ZNF471, GFAP, DNAAF19, C1QL1, KIF18B, DCAKD, ADAM11, EFTUD2, DDX60L, DIP2A, PSG9, TSPEAR, HEXIM1, HEXIM2, MPP2, ZNF417, CCDC43, KRTAP4-8, MTRNR2L1, CEACAM1,
ZNF586, CEACAM8, SEBOX, MIR4723, VTN, VMA12, LOC100379224, ZNF225, ZNF224, FLJ36000, HAND2, HAND2-AS1, ARL4D, FAF2, RNF44, DDX60, HPGD, DOCK2, ZNF416, ZNF582, ZIK1, ZNF134, ZNF530, ZNF550, ETV4,
DHX8, ZNF230, ZNF773, IRGC, LOC202181, MIR4522, WSB1, ZNF154, ZNF671, ZNF551, ZNF776, SAP30, SCRG1, HMGB2, ZNF283, UFSP2, LRP2BP, ANKRD37, PDLIM3, CFAP96, CCDC110, ADAM29, LOC440434, LASP1NB, CYP2A13,
ZNF304, TRAPPC2B, ZNF547, ZNF543, ZNF548, SOCS7, CEP44, FBXO8, ETHE1, ZNF428, SRRM5, ZNF575, ZNF576, CADM4, PLAUR, IRGQ, PINLYP, SIMC1, XRCC1, PYY2, RARA, CDC6, MYO18A, ZNF667, MEIOC,
NLK, GSK3A, ERF, LOC654342, MTVR2, DGKE, MIR3614, MIR4276, TRIM25, ZNF542P, ZNF582-DT, ZNF583, FKBP1AP1, ZNF587B, ZNF587, ZNF814, GPR179, MRPL45, PEG3-AS1, PEG3, MIMT1, SPOCK3, ACBD4, MEOX1, SARM1,
LRRC37A11P, TMEM97, IFT20, POLDIP2, KCNN4, SMG9, TNFAIP1, LYPD5, ZNF460, CDHR2, CYP2F1, SNCB, MIR4281, EIF4E1B, TNS4, MYL4, TOP2A, ZNF835, SMIM17

Low copy number (291):
CEP170, AVPR2, NAA10, HCFC1, MIR124-1HG, RENBP, MIR124-1, ARHGAP4, SDCCAG8, FZR1, TNKS, ANKRD26P3, TMEM187, MIR597, ARHGEF38, SCARA5, GRIA3, SNAP25-AS1, GOLGA8B, LOC100507156, ZFP92, TRPM1, TREX2, ATP11A, DEFB134,
DAD1, GOLGA8A, ZCCHC24, UTS2B, APEX1, PIP4P1, OSGEP, KLHL33, RNASE10, PNP, OR4K17, OR4N5, OR11H4, CCNB1IP1, SNORD126, TTC5, RPPH1, TEP1, OR11H6, RNASE12, OR11G2, OR4K13, OR4K14, OR4K15, JAK1,
UGT2B11, TENM4, LINC00208, PRPS2, TDH, SLC35G5, OR6S1, RNASE9, RNASE11, ABHD4, ATP2B3, NEIL2, DEFB135, LOXL2, MIR598, MIR1322, ZNF737, GRIK3, MIR3148, SARAF, LINC00589, MBOAT4, LEPROTL1, KANK4, INTS9,
EXTL3, MIR4288, DUSP4, ELP3, ADD2, ANG, RNASE4, DEFB136, MIR4287, ESCO2, PBK, FAM167A-AS1, GATA4, NSDHL, SOX7, MIR3622A, MIR3622B, CLU, ZNF826P, PARP2, DCTN6, LINC02209, PNOC, FZD3, FBXO16,
TPSG1, CCDC25, ZNF395, CTSB, MTMR9, C8orf74, PNMA2, CHRNA2, TRIM35, OR4L1, KIF13B, OR4F21, GALNT14, MSRA, SHROOM2, HAUS7, EPHX2, PNMA5, CACNA1H, FGF20, CNOT7, ZDHHC2, DEFA5, HMBOX1, FGL1,
MIR1233-1, MIR1233-2, NKAIN2, NUGGC, DEFA3, MIR383, UGT2B28, MYOM2, NAT2, BCYRN1, PTK2B, ADRA1A, SCARA3, VPS37A, MIR4659B, MIR4659A, LOC100287015, PRSS55, C8orf48, GS1-24F4.2, WDR7, LZTS1, ATP6V1B2, INTS10, LPL,
LZTS1-AS1, LOC100128993, SH2D4A, PPP2R2A, NAT1, PCM1, PINX1, PDGFRL, DPYSL2, MIR3926-1, MIR3926-2, LONRF1, DEFA4, AGPAT5, FDFT1, LOC286114, DEFB1, FOXD4, SLC18A1, BLK, EBF2, BNIP3L, ASAH1, RRAGA, ADAMDEC1,
DMAC1, PIGZ, DEFA6, MIR3152, R3HCC1, TNFRSF10A, TNFRSF10A-DT, SCARNA8, RPS6, PLIN2, EPHB1, NKX3-1, STC1, MCF2L, PPP1R3B, MIR4660, NKX2-6, ERI1, NEFL, NEFM, ADAM7, XPO7, NPM2, FGF17, DOK2,
SFTPC, LGI3, REEP4, PHYHIP, MIR320A, POLR3D, PIWIL2, LOC286059, SORBS3, C8orf58, PDLIM2, BIN3-IT1, GFRA2, MSR1, CHMP7, TNFRSF10D, XKR5, HAUS6, NCBP2AS2, NCBP2, CLDN23, GNRH1, HR, NUDT18, DMTN,
RHOBTB2, TNFRSF10B, LOC254896, SNAPC3, ENTPD4, DENND4C, DNAJC24, LINC00583, KCTD9, CDCA2, FHIP2B, SHISA9, EGR3, XKR6, BMP1, DEFA10P, KBTBD11, ACER2, LOC286083, DOCK5, PRAG1, PPP3CC, TRMT9B, MTUS1, TDRP,
MFHAS1, CLN8, MIR596, STMN4, SLC7A2, SLC39A14, PSIP1, RP1L1, ZNG1A, EEF1DP3, LOC157273, TTC39B, TUBBP5, LOC389705, ADAMTS14, BIN3, FGF13, PEBP4, DEFA1, DEFA1B, DEFT1P, DEFT1P2, FBXO25, ANGPT2, CCAR2,
CCDC171, LOC440040, ADAMTSL1, ZNF596, TNFRSF10C, DLGAP2, ADAM28, ARHGEF10, DOCK8-AS1, CSGALNACT1, MTMR7, RPL23AP53, NF1P2, SAXO1, OR51B5, CNTLN
